Disease: Keratitis caused by infection
Species: Homo sapiens
Database: DisGeNET, all sources
UMLS: C3898765
Class: Disease or Syndrome

Score below 0.1, mostly text-mined (6):
- PLXNA2 (plexin A2)
- THBS1 (thrombospondin 1)
- EFS (embryonal Fyn-associated substrate)
- DEFB103B (defensin beta 103B)
- DEFB103A (defensin beta 103A)
- DEFB109B (defensin beta 109B)
